Pyrimidine metabolism
Homo sapiens, miEAA, miRPathDB WikiPathways mature

microRNAs (13):
hsa-let-7b-5p, hsa-let-7g-5p, hsa-miR-193b-3p, hsa-miR-219b-3p, hsa-miR-31-3p, hsa-miR-3171, hsa-miR-34a-5p, hsa-miR-381-5p, hsa-miR-3945, hsa-miR-4703-3p, hsa-miR-494-5p, hsa-miR-513b-3p, hsa-miR-7855-5p
